Influenza A virus (A/Brevig Mission/1/1918(H1N1)): curated Gene Ontology annotations
Source: UniProt-GOA
Evidence codes: IPI physical interaction; ISS sequence or structural similarity

symbiont-mediated suppression of host cytoplasmic pattern recognition receptor signaling pathway via inhibition of MAVS activity (biological process, GO:0039545)
- PB1 (Protein PB1-F2): involved in, ISS

protein binding (molecular function, GO:0005515)
- NS (Non-structural protein 1): enables, IPI with UniProtKB:O95786-1 PMID:26365801

host cell mitochondrion (cellular component, GO:0033650)
- PB2 (PB2-S1): located in, ISS
